microRNA set: ADRA1A
Species: Homo sapiens
Database: miEAA, NPInter mature

microRNAs (9):
hsa-miR-3165, hsa-miR-132-3p, hsa-miR-635, hsa-miR-363-3p, hsa-miR-194-3p, hsa-miR-611, hsa-miR-212-3p, hsa-miR-608, hsa-miR-3189-3p
